Organism: Mus musculus
Source: Gene Ontology annotations
Aspect: molecular function
Evidence codes: IPI physical interaction

Genes annotated directly (1):
- Pxn (paxillin): enables, IPI with Bcl2 (has input Bcl2) PMID:14699151; IPI with Bcl2l2 (has input Bcl2l2) PMID:14699151; IPI with Bcl2l1 (has input Bcl2l1) PMID:14699151

GO term: BH4 domain binding
Binding to a BH4 protein domain, present in Bcl-2 family members. All anti-apoptotic proteins contain BH1 and BH2 domains; some also contain an additional N-terminal BH4 domain, which is almost never seen in pro-apoptotic proteins. Loss of the BH4 domain can diminish or abrogate anti-apoptotic function or even impart outright death-promoting properties to the protein.
Identifier: GO:0051435
Parent terms: is a BH domain binding
